404 proteins down-regualated at 12h in SARS-CoV-2 infected cells from Bouhaddou et al. 2020
Homo sapiens, Enrichr library COVID-19 Related Gene Sets 2021

Set type: gene sets from coronavirus studies: infection signatures, host interactors and screen hits
Resource: https://maayanlab.cloud/covid19/

Genes (401):
ABI1, ABI2, ABL1, ABL2, ABR, ACIN1, ADAR, ADD3, AFAP1, AFDN, AHNAK, AHSG, AKAP10, AKAP12, AKAP13, AKT1S1, ALYREF, AMBRA1, ANAPC1, ANKLE2, ANLN, APC, ARHGAP29, ARHGAP31, ARHGAP39,
ARHGAP5, ARHGEF12, ARHGEF39, ARID1A, ARID1B, ARID5B, ATAD2, ATL3, ATRIP, ATXN2L, AUTS2, BAG3, BAG4, BAIAP2, BAZ1A, BAZ1B, BCL9L, BIN1, BRAF, BRD1, BRD2, BUB1, BUD13, C2CD2L, CAD,
CAMSAP1, CAMSAP2, CBX8, CCDC61, CCDC8, CCDC86, CCDC9, CDC20, CDC23, CDC42SE1, CDC6, CDCA7, CDK12, CDK13, CDK14, CDK17, CDKN1A, CDYL, CENPF, CEP170, CEP170B, CHAF1B, CHAMP1, CHTOP, CIT,
CLASP1, CLASP2, CLCC1, CLDN12, CLIP1, CLIP2, CNNM3, CNOT2, COBLL1, CPD, CRK, CRTC3, CRYBG1, CSDC2, CXADR, DBN1, DBNL, DCAF1, DDX42, DENND4C, DLG5, DNTTIP2, DOCK5, DOCK7, DPYSL5,
DTL, DYNC1LI1, EHMT2, EIF4B, EIF4ENIF1, ELAVL1, ELFN2, EML4, EP400, EPB41L2, EPS15L1, ERRFI1, ESS2, ETV3, FAM53A, FAM53C, FBXO42, FILIP1L, FLNC, FLRT3, FMNL3, FNDC3B, FOXK1, FRMD4A, FRMD8,
GEM, GPKOW, GSK3B, H1-2, HABP4, HAUS6, HCFC1, HDAC4, HDGFL2, HECTD1, HERC1, HJURP, HNRNPA3, HNRNPU, HS1BP3, HTT, ID2, IRF2BP2, IRF2BPL, ITPRID2, JCAD, JMJD1C, JPT2, JUNB, KANK2,
KATNA1, KHDRBS1, KIAA1217, KIF13B, KIF3B, KLC2, KLC4, KMT2B, KMT2D, LARP1, LARP4, LARP4B, LCE3D, LCE3E, LIMA1, LLGL2, LMNA, LMNB1, LMNB2, LNPK, LRCH3, LSP1, LUZP1, MACF1, MAGED2,
MAP1S, MAP2K3, MAP7D1, MAP7D3, MARCKS, MARK2, MARK3, MASTL, MBD4, MCM4, MCM9, MEF2A, MEPCE, MFF, MGA, MGMT, MICAL3, MICALL1, MITF, MKI67, MLF1, MORC2, MPRIP, MTA2, MTA3,
MTDH, MTUS1, MVB12B, MYC, MYCBP2, MYO9B, NAP1L4, NAV1, NBN, NCAPD2, NCAPH, NCBP3, NCOA1, NCOA2, NCOR1, NCOR2, NEDD4L, NEK1, NEK9, NELFE, NF1, NKTR, NOLC1, NONO, NUCKS1,
NUFIP2, NUMA1, NUP107, NUP153, OPTN, OSBPL10, OSBPL11, PAK2, PALLD, PANK2, PARD3, PARP4, PATL1, PBK, PCBP1, PCF11, PCM1, PDLIM2, PFKFB2, PHACTR2, PHC3, PHF11, PHLDB1, PHLDB2, PHRF1,
PKP4, PLEC, PLEKHA5, PLEKHG3, PLEKHG4, PLEKHH2, PLK1, PMS2, PNISR, POLA2, PPFIA3, PPHLN1, PPP1CB, PPP1R14A, PPP1R35, PRDM2, PRP4K, PRR5, PRRT3, PSIP1, PTPN12, PTPN14, PTPRU, PUM1, RAF1,
RALGAPA2, RALGAPB, RANBP2, RANBP3, RAPGEF1, RASAL2, RASSF8, RB1, RBL1, RBL2, RBM15, RBM17, RBM25, RBM7, REEP3, REEP4, REPS1, RFC1, RGS10, RHBDF2, RIF1, RIPOR1, RNASEH2A, RPA1, RPL24,
RPS6KB1, RRN3, RRP1B, RSL1D1, RUNX1, SACK1H, SAMD4A, SCAF11, SCAMP3, SCML2, SEC16A, SEPTIN9, SGTA, SGTB, SH3RF1, SHROOM2, SLAIN2, SLC20A1, SLC4A4, SLC4A7, SLCO4A1, SMAP2, SMARCA1, SMTN, SNAP23,
SNRK, SOBP, SON, SORBS1, SPHK2, SPP1, SRBD1, SRGAP1, SRRM1, SRRM2, SRRT, STAT3, STK11IP, STK17A, STMN1, STRIP1, SURF6, SYNM, SYNPO, TAGLN2, TANC1, TASOR2, TBC1D1, TBC1D4, TBC1D9B,
TCF20, TCOF1, TERF2IP, THOC2, THRAP3, TMEM131, TMEM184B, TMPO, TNFAIP3, TNS1, TNS3, TOP2A, TP53BP1, TPX2, TRAFD1, TRIP12, TSC2, TSSC4, UBAP2L, UBR4, UCK2, UCKL1, UHRF1, ULK1, UNC13B,
USP15, UVRAG, VIM, WDR91, WIZ, WWC2, YAP1, YEATS2, YRDC, ZBTB21, ZC3H13, ZC3H18, ZC3HAV1, ZC3HC1, ZEB1, ZFAND3, ZFC3H1, ZFP36L1, ZHX3, ZMYM2, ZNF609, ZNF622, ZNF638, ZNF687, ZNHIT2,
ZYX
